Organism: Xenopus laevis
Source: Gene Ontology annotations
Aspect: molecular function
Evidence codes: IDA direct assay; IEA electronic annotation; IMP mutant phenotype; ISS sequence or structural similarity

Genes annotated directly (12):
- lsm14a.L (LSM14A mRNA processing body assembly factor L homeolog): enables, IDA PMID:17074753; IEA
- patl1.L (protein associated with topoisomerase II homolog 1 L homeolog): enables, IDA PMID:20826699
- fmr1.L (fragile X messenger ribonucleoprotein 1 L homeolog): enables, IDA PMID:7781595; IEA
- dhx9.L (DEAH-box helicase 9 L homeolog): enables, ISS; IEA
- ybx2.L (Y-box binding protein 2 L homeolog): enables, IDA PMID:1902800
- eif3d.S (eukaryotic translation initiation factor 3 subunit D S homeolog): enables, ISS; IEA
- fxr1.L (FMR1 autosomal homolog 1 L homeolog): enables, IDA PMID:7781595; IEA
- dazl.L (deleted in azoospermia-like L homeolog): enables, IDA PMID:9486791; IEA; ISS
- pou5f3.3.L (POU class 5 homeobox 3, gene 3 L homeolog): enables, IDA PMID:7582913
- dazap1.S (DAZ associated protein 1 S homeolog): enables, IDA PMID:11604102; IEA
- pes1.L (pescadillo ribosomal biogenesis factor 1 L homeolog): enables, IMP PMID:17727835
- patl2.L (protein associated with topoisomerase II homolog 2 L homeolog): enables, IDA PMID:20471969; IDA PMID:20826699

Genes annotated directly: enables, IEA (645):
a1cf.L, acin1.L, acin1.S, adad1.L, adad2.S, adar.S, adarb1.L, adat1.S, ago1.L, ago2.L, ago2.S, ago3.L, ago4.L, aimp1.S, akap1.S, alkbh8.S, alyref.L, ascc1.L, atxn1.L, atxn1.S, atxn1l.L, atxn1l.S, atxn2.L, atxn2.S, auh.S,
c1d.L, casc3.L, casc3.S, celf1.L, celf1.S, celf2.L, celf2.S, celf3.L, celf3.S, celf4.L, celf5.S, cherp.L, cherp.S, cirbp.L, cirbp.S, cnot4.S, cnp.L, cnp.S, cpeb1.L, cpeb1.S, cpeb3.L, cpeb3.S, cpeb4.L, cpeb4.S, cpsf2.L,
cpsf2.S, cpsf4.L, cpsf4.S, cpsf4l.S, cpsf6.L, cpsf6.S, cpsf7.L, cpsf7.S, cstf2.L, ctif.L, ctif.S, dazap1.L, dcp2.L, dcp2.S, ddx1.L, ddx10.S, ddx18.L, ddx18.S, ddx21.L, ddx21.S, ddx24.L, ddx31.L, ddx43.L, ddx51.L, ddx52.L,
ddx54.L, ddx54.S, ddx55.S, dgcr8.L, dhx9.S, dicer1.L, dicer1.S, dimt1.L, dis3.L, dis3l.L, dis3l2.L, dis3l2.S, dkc1.L, dnajc17.L, dnajc17.S, dnd1.L, drosha.L, dtx3l.S, dus2.L, edc3.L, edc3.S, eif1ad.L, eif1ax.S, eif2ak2.L, eif2d.S,
eif2s1.L, eif2s1.S, eif3a.L, eif3a.S, eif3b.L, eif3b.S, eif3c.L, eif3c.S, eif3g.L, eif3g.S, eif3k.L, eif3k.S, eif4b.L, eif4b.S, eif4e.L, eif4e1b.S, eif4e2.L, eif4e2.S, eif4e3.L, eif4e3.S, eif4g1.L, eif4g1.S, eif4g2.S, eif4g3.L, eif4h.L,
eif4h.S, eif5a2.L, eif5a2.S, elavl1.L, elavl1.S, elavl2.L, elavl2.S, elavl3.L, elavl4.L, endou.L, endoul.L, endoul2.L, enox1.L, enox1.S, eral1.L, esrp1.L, esrp1.S, ewsr1.L, ewsr1.S, exosc1.L, exosc2.S, exosc3.L, farsb.L, fbl.L, fbl.S,
fubp1.L, fubp1.S, fubp3.S, fus.S, g3bp1.L, g3bp1.S, g3bp2.L, g3bp2.S, gpbp1.L, gpbp1l1.L, gpbp1l1.S, grsf1.L, grsf1.S, habp4.L, habp4.S, hbp1.L, hbp1.S, hdlbp.L, hdlbp.S, hnrnpa0.L, hnrnpa0.S, hnrnpa1.L, hnrnpa1.S, hnrnpa2b1.L, hnrnpa2b1.S,
hnrnpa3.L, hnrnpa3.S, hnrnpab.L, hnrnpab.S, hnrnpc.L, hnrnpc.S, hnrnpd.L, hnrnpdl.L, hnrnpdl.S, hnrnph1.L, hnrnph1.S, hnrnph3.L, hnrnph3.S, hnrnpk.L, hnrnpk.S, hnrnpl.L, hnrnpl.S, hnrnpll.L, hnrnpll.S, hnrnpm.L, hnrnpr.L, hnrnpr.S, hnrnpu.L, hnrnpu.S, htatsf1.S,
igf2bp3.L, igf2bp3.S, ighmbp2.L, ilf3.L, ilf3.S, imp3.L, imp3.S, kdm1a.L, khdrbs1.S, khdrbs2.S, khdrbs3.L, khdrbs3.S, khnyn.L, khnyn.S, khsrp.L, khsrp.S, krr1.S, larp1.L, larp1.S, larp1b.L, larp1b.S, larp4.L, larp4.S, larp4b.L, larp4b.S,
larp6.L, larp6.S, larp6l.L, larp6l.S, larp7.L, lrpprc.L, lrrc47.L, lsm1.L, lsm1.S, lsm10.L, lsm12.L, lsm14b.L, lsm14b.S, lsm2.L, lsm3.L, lsm3.S, lsm4.L, lsm4.S, lsm5.L, lsm6.L, lsm7.S, lsm8.L, lsm8.S, marf1.L, marf1.S,
matr3.L, matr3.S, mcm3ap.L, mcts1.L, mcts1.S, mex3b.L, mex3b.S, mex3c.L, mex3c.S, mex3d.L, mex3d.S, mif4gd.L, mif4gd.S, mov10.L, mrm3.L, mrm3.S, mrpl24.L, mrps5.L, msi1.L, msi1.S, msi2.L, msi2.S, mthfsd.L, mtrex.L, mtrex.S,
myef2.L, myef2.S, n4bp1.L, n4bp1.S, naa38.L, naa38.S, naf1.L, nanos1.L, nanos3.S, ncbp1.L, ncbp1.S, ncbp2.L, ncoa5.L, nelfe.L, nelfe.S, nhp2.L, nhp2.S, nifk.S, nip7.L, nkrf.S, nol8.L, nom1.L, nono.L, nop2.L, nop58.L,
nop58.S, nop9.L, nova1.L, nova1.S, nova2.L, nsun2.S, nsun4.L, nsun5.L, nsun6.L, nsun7.L, nsun7.S, nucleolin.L, nucleolin.S, nufip1.L, nufip1.S, nufip2.L, nufip2.S, nxf1.L, nxf1.S, pabpc1.L, pabpc1.S, pabpc1l.L, pabpc1l.S, pabpc4.L, pabpn1l.L,
pabpn1l.S, paip1.L, paip1.S, pan3.L, pan3.S, papola.L, papola.S, papolg.L, parn.S, pcbp1.L, pcbp1.S, pcbp2.S, pcbp3.L, pcbp3.S, pcid2.L, pcid2.S, piwil2.L, pkr2.L, pno1.L, pnpt1.S, poldip3.L, poldip3.S, pop4.L, ppargc1a.L, ppargc1a.S,
ppargc1b.L, ppargc1b.S, ppie.L, ppil4.S, pprc1.L, prpf8.S, ptbp1.L, ptbp1.S, ptbp3.L, ptbp3.S, pum1.L, pum1.S, pum2.L, pum2.S, pum3.L, pum3.S, pus1.L, pus1.S, pus10.S, pus3.L, pus7.L, pus7l.L, pusl1.L, qki.L, qki.S,
raly.S, ralyl.L, raver1.L, raver1.S, raver2.L, raver2.S, rbfox2.L, rbfox2.S, rbfox3.S, rbm11.L, rbm11.S, rbm12.L, rbm12b.2.L, rbm12b.3.L, rbm12b.3.S, rbm12b.L, rbm12b.S, rbm14.L, rbm14.S, rbm15.L, rbm15.S, rbm15b.L, rbm15b.S, rbm17.L, rbm18.L,
rbm19.L, rbm20.L, rbm20.S, rbm22.S, rbm23.L, rbm24.L, rbm24.S, rbm25.L, rbm25.S, rbm26.S, rbm27.L, rbm27.S, rbm28.L, rbm33.L, rbm33.S, rbm34.L, rbm38.L, rbm38.S, rbm39.L, rbm4.L, rbm42.L, rbm42.S, rbm45.S, rbm46.L, rbm47.L,
rbm4b.L, rbm4b.S, rbm5.L, rbm5.S, rbm7.L, rbm7.S, rbm8a.L, rbm8a.S, rbms1.L, rbms1.S, rbms2.L, rbms2.S, rbms3.L, rbms3.S, rbmx.L, rbmx2.L, rbpms.L, rbpms.S, rbpms2.L, rbpms2.S, rc3h1.L, rc3h1.S, rdm1.L, rexo5.S, rnaseh2a.L,
rnaset2.L, rnpc3.L, rnps1.L, rnps1.S, ro60.L, rpl10a.S, rpl14.S, rpl19.L, rpl19.S, rpl26l1.L, rpl26l1.S, rpl30.L, rpl30.S, rpl7.L, rpl7.S, rpl7a.L, rpl7a.S, rpl7l1.L, rpl8.L, rpl8.S, rps15.L, rps15.S, rps18.S, rps2.L, rps2.S,
rps20.L, rps20.S, rps3.L, rps3.S, rps4x.L, rps4x.S, rps5.L, rps5.S, rps9.S, rpusd1.L, rpusd2.L, rpusd3.S, rpusd4.L, rsl1d1.L, safb.L, safb.S, samd4a.L, samd4a.S, samd4b.L, samd4b.S, sart3.L, scaf4.L, scaf4.S, scaf8.L, serbp1.L,
serbp1.S, setd1a.L, setd1a.S, setd1b.L, setd1b.S, sf1.S, sf3a1.L, sf3a1.S, sf3a3.S, sf3b4.L, sf3b4.S, sf3b6.L, sf3b6.S, sfpq.L, sfpq.S, sfswap.L, sfswap.S, slbp.L, slbp.S, slirp.L, sltm.L, sltm.S, smn1.L, smn1.S, smndc1.S,
snd1.L, snd1.S, snrnp35.L, snrnp70.S, snrpa.S, snrpb.L, snrpb.S, snrpb2.L, snrpb2.S, snrpd1.S, snrpd2.L, snrpd3.L, snrpd3.S, snrpe.L, snrpe.S, snrpf.S, snrpg.L, snrpg.S, snu13.L, snu13.S, spen.L, spen.S, srp68.L, srp68.S, srsf1.L,
srsf10.L, srsf10.S, srsf11.L, srsf11.S, srsf12.L, srsf2.L, srsf2.S, srsf5.L, srsf5.S, srsf5a.L, srsf5a.S, srsf6.L, srsf6.S, srsf7.L, srsf7.S, srsf9.L, srsf9.S, ssb.L, ssb.S, stau1.L, stau1.S, stau2.L, stau2.S, strbp.S, sugp1.L,
sugp1.S, sugp2.L, syncrip.L, syncrip.S, synj1.L, taf15.L, taf15.S, tarbp2.L, tarbp2.S, tardbp.L, tardbp.S, tdrd3.S, tdrkh.L, tep1.L, thumpd1.L, thumpd1.S, thumpd2.L, thumpd3.L, tia1.L, tial1.L, tial1.S, tnrc6a.L, tnrc6a.S, tra2a.L, tra2a.S,
tra2b.S, trmt1.L, trmt1.S, trmt1l.S, trmt2a.L, trmt2a.S, trnau1ap.S, trnt1.L, trnt1.S, trub2.L, tsn.L, u2af1.L, u2af1.S, u2af2.L, u2af2.S, u2surp.L, u2surp.S, ubr5.S, upf1.L, upf1.S, upf2.L, upf2.S, wdr75.L, XB22065629.L, XB22065629.S,
XB5727634.L, XB5854344.L, XB5920187.S, XB5951253.L, xpo5.S, yars1.L, ythdc1.L, ythdc2.L, ythdf1.L, ythdf1.S, ythdf2.L, ythdf2.S, ythdf3.L, ythdf3.S, zc3h4.S, zc3h6.S, zcrb1.L, znf106.L, znf106.S, zrsr2.L

Genes annotated directly: enables, IEA; ISS (12):
pabpn1.L, cwc22.S, snrnp70.L, pabpn1.S, fmr1.S, bicc1.S, parn.L, bicc1.L, khdc4.L, lsm14a.S, rbmx.S, fxr1.S

Genes annotated directly: enables, ISS (18):
baz2a.L cwc15.L cwc15.S ddx25.L endoul.S endoul2.S exd1.L gpkow.S lin28a.S lin28b.S mettl16.L rnmt.L rtraf.L samhd1.L shfl.L unc50.L unc50.S ybx1.L

Shown not to apply (1):
- ncbp2.L : enables, ISS

Further genes annotated to more specific terms (122):
lactb2.L, pop7.S, snrpa1.L, satpb.L, nop56.L, rpl23a.S, yars1.S, zc3h7b.S, eif2a.L, jmjd6.S, eif2s3.S, ears2.S, dcps.L, utp6.L, mrpl16.S, zar1l.S, srp14.L, ncbp3.S, luc7l2.S, trim71.S, luc7l3.S, aco1.L, hexim1.S, ireb2.L, zar1l.L,
ppan.S, zar1.L, sf3b1.S, nudt16.L, zc3h7b.L, ncbp3.L, znf346.S, farsa.S, utp25.L, fars2.L, zar1.S, luc7l.S, zfp36l1.L, yrdc.L, mettl1.L, nop10.S, prkrip1.L, rpl9.L, snrpa1.S, mcrs1.S, mrpl20.L, rpl5.S, tpr.S, slu7.L, XB5726464.S,
zfp36l2l.S, ears2.L, trim71.L, secisbp2l.S, iars2.L, dhx33.L, rrp9.S, arc.L, mrps6.S, srp54.L, brix1.S, srp9.L, pop5.L, zc3h7a.L, iars1.L, luc7l3.L, mrpl44.S, srp9.S, tdrd7.L, brix1.L, luc7l.L, prpf31.S, zc3h14.S, ctu2.L, zar1l2.S,
farsa.L, mettl14.L, sepsecs.L, rrp9.L, yrdc.S, rpf1.L, gtpbp1.S, srp19.S, srp14.S, rpl5.L, eif2s3.L, ppan.L, nudt21.L, zfp36l2.2.L, snrpc.S, zfp36l2.S, rpl23a.L, arglu1.S, zar1l2.L, sde2.S, xpot.S, srp19.L, hexim1.L, vps36.L, mcrs1.L,
sf3b1.L, zfp36l1.S, secisbp2.L, tert.L, pop7.L, srp72.S, ptcd3.L, iars1.S, utp25.S, imp4.S, srp54.S, zc3h14.L, dxo.L, pcf11.S, cars1.S, zfp36l2.L, eif2a.S, fyttd1.S, jmjd6.L, zfp36.L, ctu1.L, rpf2.S

GO term: RNA binding
Binding to an RNA molecule or a portion thereof.
Identifier: GO:0003723
Parent terms: is a nucleic acid binding
Child terms with annotated genes: tRNA binding (26); RNA cap binding (13); G-quadruplex RNA binding (6); double-stranded RNA binding (14); single-stranded RNA binding (28); mRNA binding (96); 7S RNA binding (11); snRNA binding (16); rRNA binding (23); snoRNA binding (15); ribonuclease P RNA binding (4); misfolded RNA binding (1); RNA stem-loop binding (5); pre-mRNA binding (8); regulatory RNA binding (15); telomerase RNA binding (1); primary miRNA binding (3); pre-miRNA binding (2); histone pre-mRNA DCP binding (1)
